nuclear envelope organization (GO:0006998)
Mus musculus, miEAA, GO Annotations indirect mature

microRNAs (51):
- mmu-miR-149-5p
- mmu-miR-340-5p
- mmu-miR-129-5p
- mmu-miR-466o-3p
- mmu-miR-342-3p
- mmu-miR-30e-5p
- mmu-miR-19b-3p
- mmu-miR-34b-5p
- mmu-miR-298-5p
- mmu-miR-466m-3p
- mmu-miR-23a-3p
- mmu-miR-3082-5p
- mmu-miR-181a-5p
- mmu-miR-30d-5p
- mmu-miR-139-5p
- mmu-miR-124-3p
- mmu-miR-466q
- mmu-miR-30a-5p
- mmu-miR-10b-5p
- mmu-miR-329-3p
- mmu-miR-467f
- mmu-miR-384-5p
- mmu-miR-669c-3p
- mmu-miR-297a-5p
- mmu-miR-377-3p
- mmu-miR-3075-5p
- mmu-miR-466f-3p
- mmu-miR-10a-5p
- mmu-miR-1839-3p
- mmu-miR-362-3p
- mmu-miR-339-5p
- mmu-miR-3473c
- mmu-miR-466i-3p
- mmu-miR-9-5p
- mmu-miR-804
- mmu-miR-758-3p
- mmu-miR-759
- mmu-miR-669f-3p
- mmu-miR-362-5p
- mmu-miR-30b-5p
- mmu-miR-706
- mmu-miR-15a-5p
- mmu-miR-208a-5p
- mmu-miR-709
- mmu-miR-192-5p
- mmu-let-7b-5p
- mmu-miR-484
- mmu-miR-215-5p
- mmu-miR-23b-3p
- mmu-miR-30c-5p
- mmu-miR-686
